Organism: Homo sapiens
Source: Enrichr library Rare Diseases AutoRIF Gene Lists
Set type: genes associated with a disease
Resource: https://amp.pharm.mssm.edu/geneshot/

Genes (233):
NUCLEOLIN, TSC2, NPL, COL15A1, EFS, TLR3, OLAH, MMP9, CGA, MARS1, MAL, PCNA, SNAI2, MMP2, NME1, EGFR, MEN1, MTOR, DROSHA, MMD, RUNX2, GPI, CYP2D6, GEM, BMP5,
IDE, DICER1, CYP1A1, VHL, PTCH2, PALM, BRCA2, TLR4, WNT9B, PTCH1, IGF2, SRI, CDH1, HDC, NPS, IHH, MIA, FBXW7, BRCA1, CDKN2B, PTHLH, MKI67, ALDOB, GAN, KL,
GADD45A, GSTT1, GPRC5A, NFKBIA, GREM1, SMO, PKD2, CASP3, BCL3, RET, VIM, PRC1, MARCO, C2, CD34, VIP, COX15, GNAS, BCR, GLI1, BAP1, CAPS2, BCL2, IVL, RHBDF1,
RBM46, SAG, CLDN1, SMARCE1, SAP18, STK11, UNC5C, MDM2, ATM, AMBN, LZTR1, FGF7, TLR7, TSC1, CEACAM5, NOTCH2, MSH2, LMX1B, DLG5, MYC, PURA, SYK, CCS, JAK2, OSCAR,
STS, UBC, GSN, MITF, KIF7, FANCC, BMP4, PRKN, SHH, ODAM, CXCL12, CKAP4, ARC, ASPM, CDH2, AFP, TAGLN, PGF, GNS, MC1R, FAP, HIP1, MMP13, ROR2, SOX9,
ALDH1A1, SPARC, ERG, ADM, CDKN2A, CTNNB1, TP53, BAX, WNT10A, SOX2, REN, BTG2, BIRC5, PTEN, SUFU, MMP1, KIF27, FOXF1, LATS1, HHAT, PDPN, NEFL, KY, COL1A1, CDKN1A,
MMP3, TRPC1, ZFHX4, TES, GSTM1, GBP3, ERBB2, BMP6, CAPS, SUMO2, GLI3, RAB23, SUMO3, NF1, TERT, AMTN, TEX9, RB1, TLE5, POT1, FLI1, MCC, DMD, LAT, PDCD1,
SHOX, TG, WNT1, CD4, CD44, SRY, GSTP1, CCNB1, PIK3CA, UGGT2, BMI1, C7, CDKN1B, CLPTM1L, MMP26, AMELX, EPCAM, FAS, ZNF169, NF2, BAD, DHH, PTGS2, TP63, MYCN,
GAS1, SMARCA4, GLI2, ENAM, BOC, MLH1, PTH, RIOX2, TOP2A, AMPD1, APC, HSPA1L, FOXE1, NLRP3, ACTA2, XPA, SMARCB1, BRAF, FASLG, ABO, SCD, BLM, KRT10, TNFSF11, HPD,
KRAS, AKT1, EGF, SACS, CDK1, TNFRSF11B, PNPLA1, AP5Z1

Gene set: Nevoid basal cell carcinoma syndrome
